Organism: Homo sapiens
Source: Probes & Drugs

Targets (11):
- CA5B (carbonic anhydrase 5B): biochemical pActivity 7.21
- CA12 (carbonic anhydrase 12): biochemical pActivity 6.42
- CA5A (carbonic anhydrase 5A): biochemical pActivity 7.32
- CA9 (carbonic anhydrase 9): biochemical pActivity 6.29
- CA4 (carbonic anhydrase 4): biochemical pActivity 7.24
- CA6 (carbonic anhydrase 6): biochemical pActivity 6.19
- CA15: biochemical pActivity 6.24
- CA3 (carbonic anhydrase 3): biochemical pActivity 6.38
- CA13 (carbonic anhydrase 13): biochemical pActivity 6.21
- CA14 (carbonic anhydrase 14): biochemical pActivity 6.23
- CA7 (carbonic anhydrase 7): biochemical pActivity 6.44

Compound: N1-(naphthalen-1-yl)ethane-1,2-diamine
